type 1 vasoactive intestinal polypeptide receptor binding
Gallus gallus, Gene Ontology annotations

Binding to a type 1 vasoactive intestinal polypeptide receptor.

Identifier: GO:0031891
Synonyms: type 2 PACAP receptor binding
Parent terms: is a vasoactive intestinal polypeptide receptor binding
Aspect: molecular function
Evidence codes: IEA electronic annotation; ISS sequence or structural similarity

Genes annotated directly (2):
- ADCYAP1 (adenylate cyclase activating polypeptide 1): enables, IEA; ISS
- VIP (vasoactive intestinal peptide): enables, ISS
